Factor: PHF5A (PHD finger protein 5A) (part 1 of 3)
Species: Homo sapiens
Database: GTRD 20.06
Method: at least one ChIP-seq meta-cluster of the factor in the promoter, -1000 to +100 bp from the transcription start site

Bound genes (10018):
ADM PSME4 LNC-LBCS ASH1L VBP1 MAPK11 AC078852.2 COA6 ENSG00000251357 COQ5 ETV4 BOLA1 ISG20L2 CFAP299 ENSG00000279259 ELOC DLX1 EPHX2 SF3B1 SNRNP48 PGK1 RPL4P6 PANX1 LGALS7 TSC1
TMEM41A RAP1GAP ILRUN-AS1 NDUFA10 LIN37 MKRN3 RCOR3 RN7SKP92 CRIM1-DT LINC02709 MCRIP2 TMEM50B AC010735.2 PAQR7 PDIA6 ENSG00000266997 ST3GAL6 ENSG00000257135 AEN HIPK1 THOC1 SERPINA11 C8orf33 ANKRD24 EVI5L
PHACTR4 TDRP MAD2L1BP CDS1 CD302 CYP2J2 HHATL-AS1 CREB3L2 POLR2F-AS1 ENSG00000231547 LAD1 SSR4 CDK12 STK17B SYCE3 AL807740.1 RPL21 CHCHD6 ENSG00000257355 C12orf43 COPB1 HMOX2 SLC30A1 RAB3D ZNF226
RELA SYNRG SDC2 NIPBL GNB1-DT IL6R ENSG00000279663 SLC38A12 SLC17A2 SIDT2 LIPE SCAP MLH3 EEIG1 CLK2 BCAM PRDM10 PCGF3 SIK3 VMA22 SRP72P2 ACSS3 AC022400.4 DNAJB11 RUSF1-DT
KCTD11 AC087623.2 COPS7A LACTB TBCD TINAGL1 ZNF490 P4HA2 WASF2 C19orf12 KIAA0319 YAE1 PUM3 NDUFA9 SPPL2B ZNF20 JARID2 ENSG00000273734 ESAM-AS1 MAP4K3-DT AL139130.1 PPP4R3B-DT CFAP99 PFDN4 RNU6-287P
STK38 PLEKHG6 HHATL ENSG00000272921 USP2-AS1 ENSG00000120709 PLA2G12A CD164 LOC105372480 ALDH7A1 ENSG00000223797 PPP1CB CALCOCO2 ENSG00000249240 AP003031.1 AC008438.2 DNMT3B HDAC4-AS1 PIAS4 COX6B1 ATP6V1E2 SCNN1D PIGO-AS1 R3HDML-AS1 ALS2
LINC01278 NKX2-1 DSP NFX1 PSPH SYNPO2L-AS1 FGFR3 CFL1 FER E4F1 TMEM127 LOC105371083 ZNF614 RAD51 SAXO4 SLC9A4 TOR1B FHAD1 DNM1 LRP4-AS1 TASP1 HSD11B2 MTMR7 DLGAP4 ZNF561
TXNRD3 GNPDA1 EIF3J-DT DDX49 ERMAP CGREF1 ILF3 ENSG00000236514 ANKRD10 MAST3 UBE2FP3 LAPTM4A LOC124902453 TBC1D16 N4BP2L2 CARMIL2 HMGCS1 TDRD7 ABI1 FSIP2 EFNB2 MAGIX ENSG00000223935 SMG5 SHC1
TAF8 TNFRSF11B IER3IP1 YKT6 CHRNA4 LOC100996660 OXA1L MARK2 POLR2C ENSG00000252192 MYLK LRRC37A3 HMOX1 AC074327.1 DAPK1 ENSG00000260914 LOC124903629 ENSG00000279539 ARMC9 CHCHD5 TDG MYCBPAP SGTA GLUD1P2 SNORD18C
COA4 LINC03064 PPP2R1B ENSG00000265342 ENSG00000246263 PIAS2 ENSG00000263884 ENSG00000262633 PLCL1 BLOC1S5-TXNDC5 CLPTM1L ZNRF1 RSPH3 SOS1 NBPF1 PAK1IP1 SLC37A3 APH1A COX16 SSUH2 ENSG00000111850 ENSG00000260851 ENTPD1-AS1 PSMB6 LINC02454
H2BC7 GRB2 ENSG00000152926 PLEC ABAT ASAH1 TADA2B ALDH18A1 SAMD9 ENSG00000276805 LIMA1 FDXR AC099524.1 LPAR6 HACD3 RRP1 COMMD3 USP40 AC034102.3 CHCT1 ZBTB35 GALNT4 AL442128.2 F7 TTC38
DPP8 INTS15 ING1 ZNF182 WBP2 MAP3K7 GTPBP3 ENSG00000233780 PRPF40B CBLN3 DRAP1 MCTP1 PTCH1 TMTC1 OMA1 ENSG00000244065 SH3KBP1 AP3S1 RNU4-1 GTF2H2C SHH NME1-NME2 LIX1L-AS1 DPCD IPO11
TNFSF14 ARHGEF11 HHEX DOLK ENSG00000267228 SOX12 ZNF670-ZNF695 ACOT13 STK11 DCTPP1 AC097532.2 RNASEH2C L3MBTL2 S100PBP ABTB2 H2AC13 PSMA1 ASF1B LINC02569 SCN8A INO80D NOP2 C12orf76 FBXO10 PPP6C
PRMT5 ANXA5 EPHA2 MAD2L2 PEX26 ENSG00000228327 APTR OTUB1 GRIN2C PPT2-EGFL8 SLC2A9-AS1 ENSG00000196826 BANF1 NLGN2 AC103925.1 OGA ITGA9-AS1 ANKRD62 AC010719.1 ABCA7 AC145207.7 ENSG00000251131 ENSG00000245330 SLC2A8 STXBP5L
PDE6D CDC50A TIPARP C22orf46P ARPC4 SH3YL1 ZDHHC3 CNST RRP15 TSTD3 AC139530.1 GEMIN8 SPIN2B ZNF451 DR1 BAX RPL26L1 AL158835.2 PPP1R3C RN7SL521P TUBGCP3 SLC7A5 SNHG4 PCCB WASL-DT
RER1 ENSG00000255432 GNRHR2 LRMDA ENSG00000233203 TSNAX-DISC1 PLPPR1 RUSC1-AS1 TTLL11 FAM3C GSE1 MRPS27 USP2 RAP2A AC145124.1 WDR18 LBX1 MAT2B SLC7A9 ENSG00000277072 MRPL40 ABHD14A-ACY1 EFCAB12 GFM2 RPL30
ACY1 KLHL20 AC091979.2 DHX33 RPF1 RPL13P5 FBXW5 SPIRE2 ARL5A MYH7 ENSG00000236200 TDP2 SLC30A4 SRC AANAT MCM3AP-AS1 ENSG00000271495 AC125494.1 TNIP1 ABHD3 STAM-DT PPP1R12B LINC01128 ENSG00000234233 SNUPN
TBPL1 ABHD4 CEP97 ITFG2-AS1 GSTO1 C9orf72 ATP6V0D1-DT NR1H3 FLII ZNF555 SMAD7 TMEM234 ENSG00000255568 SLC43A1 WDR70 TOGARAM2 PSEN1 CPSF7 KLF5 ENSG00000263370 EMC1 TUBA3FP ENSG00000245910 SMG1P3 SPTBN1
MAP1LC3B MTMR14 UNKL-AS1 C1orf198 FAAH2 ARID5A NDUFB8 SPNS1 THAP11 AP004609.3 ATP7B EHBP1 SMIM14 RNF123 ENSG00000236519 LETM1 KRT10-AS1 USP46 PANK1 LOC101928053 ENSG00000266973 RNF114 LINC01485 AC074286.1 SURF6
SMLR1 CREBZF RUNDC3A AC096920.1 TBC1D14 CYP19A1 SEPTIN7P9 PYURF VPS25 ENSG00000283196 AC091133.3 ALOX12P2 AL451085.1 ZMYND12 ENSG00000237945 BAZ2A DBT NRSN2 TAOK1 RCAN1 MRPL24 ENSG00000236008 LOC101927609 RAB27A PTGR2
ADAM17 EGLN2 DSE IGF1R BFAR ENSG00000184220 ENSG00000275944 ENSG00000238164 CS KXD1 SLMAP DHX38 USP12 ENSG00000253535 CHD1 ENSG00000267827 PRIM2 MAGOH-DT ZSCAN16-AS1 CBFB SORBS2 SEPHS1 ZNF345 AC004908.2 QPCTL
BAG5 CDKN2C PRRC2C SNORD110 SRSF3 SLC39A13 BUB3 TXNRD2 ANXA2 RNF6 IL6 MISO1 HS3ST2 FECH IL3RA B4GALT6 AQR ENSG00000213204 SNHG8 MTMR9 TMEM129 LINC02762 SLC4A2 AC125603.1 GDAP1
ZC2HC1C RAB12 ENSG00000223635 SLC5A2 DDX46 FAM193B SLC25A51 MISFA LINC02029 DUSP10 BCL9L HSPB1 PSMA3-AS1 CIDEC UPF2 BZW1-AS1 TTLL5 MRPL3 UBA1 RRS1-DT KDM7A CXCL17 ENSG00000225813 PARP4 SEPTIN9
SLC4A7 RNFT1-DT AC026461.3 MASTL ISG15 CYB5A FGF21 ENSG00000239926 ZBTB45 ENSG00000229776 ENSG00000246250 PDRG1 NECAP2 MIR6081 TMEM33 RAMP1 NUTF2 CALD1 FBXO31 GRK1 IFT172 AP002761.2 HGFAC SPCS3 KCNH1
NDUFB5 MRPS16 PPP1R16A APIP CCDC74B GLTC1 ENSG00000270562 C2CD5 PRPF8 MCAM ENSG00000231207 PHF1 AL031274.1 PIK3CD-AS2 AC006213.2 HK2 PTK2B ENSG00000245281 AC005332.4 KMO PIK3IP1 CSRNP3 UGT2B4 DBP TENT2
NR5A2 ENSG00000227775 LRRC8A PCID2 SNORA70 ISYNA1 UBTF ENSG00000283010 AC009093.4 SORT1 ATP13A4 ENSG00000251516 PFN2 ENSG00000236269 PEF1 RPL7 ARMC5 MIR210 YWHAZ USF3 POC1B-GALNT4 CCDC28A NPL CCDC144A TYRO3
ENSG00000259054 PNPLA2 EIF2AK3 ABHD6 LOC101929270 ETV2 PNO1 ERBIN HCAR2 RTL10 EME1 PLIN3 GSTM3 EBF4 TOM1L1 ABCC3 NSMCE2 CNBD2 ZNF195 ENSG00000249141 RTF2 AL109976.1 RRBP1 PNPLA8 ENSG00000275395
LINC00254 RN7SL3 TINAG TEX30 KDM6B TRAIP NCSTN FRRS1 CEACAM16-AS1 ZNF532 PNRC1-DT MEF2C EEPD1 SLC38A6 MED25 EAF2 BKGD TCEANC STXBP2 SPP1 SLC25A18 MRPS31P5 H2BC11 MPZL2 GPALPP1
SPRY1 AC073283.2 OGFR FKBP1A WBP11 UNC13A MBLAC1 GBX2 NFKBID C1orf35 TIMM44 RPS4Y1 HNF4A IQCC ENSG00000234494 SPTBN4 APTX PET117 AMH ABCA6 ENSG00000248884 ADCY6 AC009269.5 AC132872.1 EIF3I
CLDN16 MICB WDR25 RELL1 PCK2 CASP9 HSD17B14 COMMD9 AC025370.1 TTC9C FAM86B1 RPL31 ADCY9 PJVK SNORD52 ARB2A ATG5 RPP38-DT ABCC2 RPL36A-HNRNPH2 FIG4 BAIAP2-DT CHD9 LOC100128770 CBFA2T2
CPOX NAA60 RCN2 FARSB ZNF850-DT AKAP2 ANKZF1 ZNF253 AC244453.2 ENSG00000269054 AC097639.1 COPS7B LINC01191 MYBPHL TMX2-CTNND1 ENSG00000267395 WRNIP1 ERBB2 AC005828.4 OTUB2 TREX1 IRAG1-AS1 ENSG00000261522 FLAD1 AL353708.1
THOC2 KBTBD6 MPND FAM220A MRPL33 NBR2 DSG1-AS1 SNRNP200 ETV5 TRIM65 WDR31 POLR1HASP ARG1 UPP2-IT1 LCIIAR CSNK2A1 C19orf53 RGS19 TSPYL4 AC022706.1 MIR200A ABCA15P NOP58 FOXRED2 PACRG
ENSG00000261227 UBE4A PTPN6 SLC17A5 AP000944.1 KRT23 ZSCAN30 ENSG00000216331 USP34-DT TRIM27 CEP83 STX16-NPEPL1 PCCA PDS5B RSRC1 CRACR2B ACSL4 MXRA8 TRAF4 HMGA1 ENSG00000274760 SLC39A11 CASP10 ENSG00000261242 TMEM43
GLYCTK VPS18 ZBTB17 ENSG00000259467 RN7SL621P ZNHIT3 SLC35B2 TMTC4 RUFY4 ENSG00000259424 ADORA2A SUFU CWC15 SMC3 EIF2AK2 ENSG00000217897 NAT14 SLC12A9 DEPDC5 ABCC5 SLC40A1 PTGES2-DT DHRS13 TMEM150B OSGIN2
SATB2 PRMT6 ADHFE1 MALT1 PLTP ARL6IP4 SNORD12 CTXN2 LYRM9 EIF2B1 TFF1 GATAD1 TSGA10IP NIBAN3 ENSG00000272677 LINC02482 CCNB1 TSPAN9 NEK5 NOP16 PIK3C2B FUNDC1 KAZALD1 KHNYN SNHG20
ASPH ZNF200 CYREN MAST4 GOPC SCAF11 ENSG00000224358 TMEM161B-DT BCL6B MAP3K13 PEX13 AC022007.1 ENSG00000255585 ENSG00000283590 PLPP7 NSMCE1-DT LINC02288 MED28-DT NUP188 BTBD1 FCF1 NOSIP TMEM14A GP2 TM9SF1
ENSG00000273171 DAAM1 RAD23B GUSBP2 LUZP1 ACYP1 MIR1302-3 TNS1 TRMT13 OXR1 ALOX12B ARHGAP22 VEZT MOB3B CMTR2 PAH ENSG00000224916 BRMS1L UBA2 ENSG00000268744 ARL2 PRO1804 PRKCZ ENSG00000267360 CENPI
BRPF1 RHOBTB2 SLC52A2 HEBP2 SGK3 FBXO9 ENSG00000176222 RTKN2 SNHG7 HIF1AN ENSG00000262294 ATG4B RNU6-1309P DEK MAN2C1 FBXW8 ENSG00000249085 F3 DYNLRB2 RALGDS RNU6-728P MZT2B CENPA ENSG00000249967 RPS27A
HES1 ANAPC15 TGM2 RRAGB PHF8 IPO8 ZNF112 NEMF NABP2 HSD17B8 FAM229B ZNF385A SP3 ZNF491 ENSG00000237799 DYRK4 C2 AGK RPS6 LINC03146 RAVER1 ALAS1 ADAM28 KDM7A-DT CLBA1
HMG20B ENSG00000267261 LINC00886 LINC03050 ABCC4 CAND1 MBOAT7 SLC67A1 ANKRD17-DT AFMID AAAS GYG1 RXYLT1 CSAD CHKB-DT CDR2-DT SAP30 ACTL6B RPL18 SHFL ENSG00000254929 GNS ACADM NAXE AC138512.1
LSM7 ACTR3 ENSG00000224897 MRAS CHORDC1 HNRNPH1 PUDP DMAC2L PLAA DNAI7 PKMYT1 ENSG00000253549 NRP1 CCDC69 ACSM1 HEMK1 ARL10 FKBP14 MAML1 TMEM170A ZNF439 UBB BTBD16 SRSF2 TMEM205
MRPL14 PDGFB SEMA6A CABLES2 ENSG00000250910 ENSG00000267518 AC022001.3 YIPF5 ENSG00000167774 CKAP2 BCL2L2-PABPN1 PSMB10 RNU6-1106P RPL3 NADSYN1 JMJD4 ITM2C ATP8B2 ATP6AP2 KRTDAP ENSG00000236352 ABCB9 NR1H2 SPACA6 ZNF285
SPATA1 PTPN3 ENSG00000280717 VPS13C TRIM14 PLA2G4D SEZ6L2 RC3H2 LMNB2 ENSG00000268364 FASTKD5 ZNF326 AKAP1-DT PDE7A UBXN2A RASA2 PSME3 ANKRD53 ARL4A HEXA AL121985.1 PPFIA1 ENSG00000280400 EXOC2 AL358933.1
PROCR PSMD14 KHDC4 PNKD IFT74-AS1 SPAST GNB1L COA6-AS1 POLR2E MAGOH ENSG00000279035 ABR IL17B SH3RF2 CA5A IL17RE RNF207 MNMIP1 UFSP2 CBX3 POLD3 FBXO38 STMN3 LINC01852 MRFAP1
KLHL24 HEMK2 ZNF585B CHMP4C LINC02243 SCP2 ENSG00000263212 OTUD4 FBXO42 IL1B ENSG00000261553 TCEA2 MIR302D MANSC1 MTCL2 SLC25A43 PKM LAMA5 AC138811.1 ZNF76 NASP ATOX1 AC027801.1 CYB5B ACACA
BRSK2 SNHG31 SECTM1 LINC02965 LRP11 WDR59 DYNC2I1 BRICD5 PIBF1 AC103724.3 ENSG00000253666 ENSG00000257818 POLD4 POLG-DT ENSG00000276784 TRAPPC6A NDUFAF6 DPEP1 SLC7A6OS ZNF316 CLDN4 MARK4 ITGAE GCA DNAAF4
TMEM177 UBQLN1-AS1 AC004069.1 MIR6126 APOL2 AFP ENSG00000260156 TVP23C-CDRT4 ETS2 ENSG00000228917 RARG DPM3 SLC27A5 PDLIM2 ENSG00000225205 CDC25C ARCN1 MPC1 PABPC4 SEMA4B CHTF8 GORASP2 DNAJC10 LRRCC1 SIVA1
ACSL6 WDR27 RBM28 PLK2 BIN3 ACTA2-AS1 LGR6 FHL1P1 TADA1 AL160291.1 AC008403.3 CDC123 CDIN1 NAGK PIERCE1 LAMB2 FGD4 SULT2A1 SWT1 MIR4727 TMEM258 TRAF3IP2-AS1 TCF7 RORA-AS1 NUP42
ZNF597 PAICS DUSP6 LOC124902280 CNTD1 MCFD2 OTUD7B CCNL2 SEM1 ZNF511-PRAP1 SMIM24 HIRA UAP1 KIF11 ENSG00000230201 MIMS1 TNFRSF12A NAT10 ENSG00000240429 RNU1-103P NAA30 KATNIP AHI1 SEC31A MAST1
RPL27 RAB43 SORBS1 SUN3 ENSG00000236318 ANKRD20A5P LGALS2 RIC8A VWA5B2 MRPS23 ENSG00000124224 AC084125.1 UTP25 AP000424.2 GNL3 WASHC3 AC126763.1 ENSG00000250282 ADAT2 SBNO2 MEMO1 PCGF2 MAOB GASK1B FBXO46
CGGBP1 R3HDM2 WIPI1 ZNF155 RABGAP1 AL023806.1 ZNF684 TGFBR3 TRAPPC8 IK DCLRE1C ENSG00000258790 SNAPC5 ATP5MG KBTBD2 SMG1 WASHC2A RNA5SP456 IKBKG AOC4P MYO10 ENSG00000272524 ECI2-DT HNF4A-AS1 FAM76A
CDK17 AIDA ENSG00000253477 NEU4 TMEM52 CPSF6 ZNF354A RAP1B PRKCQ GARS1 IPPK ENSG00000279068 SLC12A1 AC005224.1 PRCD ARHGAP40 MTFR1 ENSG00000214439 SLC25A35 ENSG00000228782 REXO4 IFNGR1 CLDN7 LOC100422399 DDAH1
ENTPD8 CAST C19orf44 ENSG00000249661 PDXP LINC02068 HECTD2 CAMLG ABCB7 NEK2-DT MED22 GTF2H4 CWC27 CBR1 TRIM33 MAFB AC011462.2 TFRC CDC73 RIN1 TIA1 ARPC3 RPL37 DCDC2 SNX3
HAL TRAPPC10 RPL21P43 NUP133 SRCAP PNRC2 SSBP1 MGST3 ZNF397 DKKL1 SLC2A9 AC004825.2 HNRNPA1 INO80B-WBP1 ATP7A UNK CAAP1 BOLA3 ZPLD2P RHEX AP5Z1 ZNF280C ENSG00000256861 LINC01124 CSNK1G2
LINC01275 ETFDH ORC6 CELSR1 PARP16 PDCD6 ZNF385C SCD VTI1B UTP4 COPS8 CMC1 BCORL1 TSKS IRF1 HCN3 ENSG00000267036 POMT1 FLRT3 ODF2 COPS8-DT SNTB1 ENSG00000267750 CCDC124 DEF8
C19orf73 ALDH3A2 ARHGEF1 FXR1 NR2F2 BUB1 APOE MAP3K6 LINC01586 PTGES3 BTK TSPO CCDC121 TMEM182 PITPNC1 FCSK DNAJC19 LINC01159 DOCK7-DT HOOK2 SMIM13 ARMH3 WDR35 TEX38 PLAGL2
RAPGEF6 ENSG00000244167 PPM1G HAUS8 DTWD1 NOL9 LMBR1 RPL7P44 GPR3 SAFB2 ANKRD13A GLUD1 ENSG00000215154 RAB35 TMEM63B GAL3ST1 H2BC13 CRELD1 NHSL1 ZNF503 GCNT1 LRBA ENSG00000261054 ALDH1L1 MRPL20-AS1
CEBPA EFHB SMPD3 CDC26 LINC01572 TCP11L1 ZFC3H1 TMEM126A ENSG00000228043 NPSR1-AS1 PCNA ZNF142 ENSG00000206120 GON7 ZNF300 FRS2 TNFRSF19 STRN MEX3D H3P3 NLRC4 ENSG00000274086 SERHL2 ZFP2 GORAB-AS1
BRI3BP AC020931.1 SRSF9 PRPF6 NUTM1 ZBED8L ENSG00000228274 HCG18 ENSG00000254678 ENSG00000255045 PIGBOS1 FIGN ENSG00000279221 ENSG00000277112 UBL7 MORF4L1 OSCAR ENSG00000255533 LINC01569 CBFA2T3 SH2B1 COX8A NKIRAS2 DGKD ACAP3
PKN2 SNORA24B AC142472.1 CRTC2 FCGRT FZD4-DT SUPT5H TXNDC15 RRP1B LOC124903031 EIF2B4 AL137060.3 LTA4H RBFOX2 TRIM24 METTL27 AGPAT3 CCDC51 ENSG00000261886 ARL8B MKLN1-AS ARID3B LOC105373974 LINC01285 ZNF649
ZFP30 TMEM87B PPP1R12C MYO1F DNAJC30 DYNLT4 FMO5 ENSG00000281126 FEM1C PIP4P2 PTBP1 HMCN1 ING5 AKAP1 BISPR ENKD1 ENSG00000224032 LINC02028 MTHFD2L C4BPB ATP5ME TSGA10 L3MBTL1 RNVU1-6 HEATR1
SOCS5 TPRG1L ZC3H7A GARNL3 ZNF805 AC092839.2 AC137590.2 MCM10 AHDC1 ILRUN ANGPTL1 FAM241B RABGAP1L-DT NEDD4L AGER MIR148A ZNF594-DT SDR39U1 ARRDC4 NKAIN4 DCAF4 ENSG00000225098 NRM KLHDC4 HYKK
SOCS7 WFS1 NUDC CIB2 CRYZL2P SMAD5 AC133550.2 SPC24 NAT9 TLDC2 QTGAL LOC124900217 POLR3K ZNF526 LDAF1 ENSG00000272617 PYM1 ZNF581 ENSG00000252139 TLE1-DT STEAP3 LRP4 AL355870.1 RND3 ENSG00000228242
KCNJ10 EAPP MICU3 RNMT SLC39A4 PABIR1 ENSG00000259867 PIP4K2C PYGB TEX10 ENSG00000215790 ZNF217 OSTM1 CDKL4 AADAT SENP8 BRD2 ENSG00000214369 EVA1A-AS RBBP6 THAP5 AL513314.1 KRTAP3-1 RGS5 TMEM131
TMC7 SACM1L WDR45 RNF38 HEATR3 GFI1B ANAPC5 KHK HMGCL DENND4B UNC80 AC020891.2 PTPRA GUF1 SLC17A6 SOCS2 RAB37 PPIL3 AC025262.1 ZSWIM3 ENSG00000272459 LYNX1 AC026471.1 TOMM6 MPC2
ZMYM6 SS18L2 C3orf86P INPP5A ENSG00000273106 ENSG00000234535 AC108134.2 AL132711.1 HSPA6 ENSG00000281808 MAP4K5 EFEMP2 ENSG00000266086 MIR300 HNRNPC CEBPG KCTD18 ENSG00000263293 SYT9-AS1 AC099508.2 AKAP8L FARS2 ENSG00000179362 NHSL3 PPM1J
RHOT1 CLN8 FBXL16 RPL7A DTNA CMC2 ENSG00000278013 THAP12 ENSG00000235237 RANGRF PTRH1 AC093512.1 EVL TPRA1 POMGNT2 TSN DRC7 DHRS4L2 ICAM2 PAQR4 OSGIN1 TMEM175 CUTC TK2 H4C2
RPN2 SMC5 TMEM8B QDPR MED17 UCHL5 USF1 EGR2 WWTR1 GTF2A2 ENSG00000244036 TGFBR1 HCFC1R1 ENSG00000259685 COG1 AC010336.1 ARIH2 ENSG00000230695 CYP3A43 RAB23 RALBP1 ENSG00000120341 CENPB PHLDB2 FAM86JP
ELK3 HECTD3 POLR2M CHKB ENSG00000236617 ENSG00000280047 ZNF827 ENSG00000226819 FGGY PDXDC1 SUDS3 CKS2 LOC124903667 HEY2 LOC100652967 RPSAP31 USP10 RRP12 TTC16 PSMB1 ENSG00000237668 ZSCAN26 NCOA2 FBXO45 SHANK2
NHEJ1 DCXR GLRA1 ILF2 GANC RNU6-1304P DUSP18 AC108134.3 ZMIZ1 MIR518A2 SDC4 PCBP4 PPP1R15A RPL10A AC090229.1 ZNF460 TAB1 ENSG00000235944 RBKS CPPED1 CCNG2 AC092119.3 ZNF844 RNF183 MED11
ENSG00000258941 YIPF4 ATP2B4 DOCK4 SLC17A7 USP44 TRIM28 ECD PTK6 ASF1A AC008738.1 SRRM1 MBD6 ENSG00000228432 AFG1L AC008572.1 COA8 Z93930.2 IRF3 KDM2A HPN CDCA3 TIMM22 ITGA3 TMEM222
WDR54 PIF1 CCS HDGF TRIM46 MEMO1P4 ENSG00000264630 PTAR1 RHOC TMEM263 NPPA-AS1 IRF2-DT RPLP0 PDF ZCCHC14 PSMC5 NT5M REEP3 DSEL-AS1 LGALSL F12 DYNLL1 EPG5 TLE3 RAB17
FAM24B ALDH3B1 CCNP C6orf52 XYLB DMAP1 ENSG00000168852 ZNF569 ENSG00000271888 CNOT6 CDIP1 OSBPL3 MC5R ITFG1 GON4L NDUFV2 RNF130 ZNF653 LARP1B IP6K2 ZSCAN12 NLE1 GTF3C1 AC010319.3 SLC16A13
SET STXBP3 TM9SF2 PGCKA1 ARFGEF1-DT ITGA7 DDX55 TSKU-AS1 SREK1IP1 MEIS1 INKA2-AS1 ENSG00000228201 FMC1 CCNC IL34 AL354892.1 ACTB TSPAN12 FKBP5 ENSG00000223768 MRPL35 TUBA1B ENSG00000227540 SPAG9 ENSG00000259060
CEP152 HMGXB4 ASNS ZNF841 LOC100506235 SMG7-AS1 FBXW2 MCM8-AS1 MARCHF8 AL008718.2 MMRN2 PPP3CB-AS1 CAPN15 TP53TG5 IGLV1-47 GPN1 ENSG00000283156 NECTIN1 MCAT ZBED3-AS1 AL034428.1 SLC4A11 PLCXD1 GPC6 TBCCD1
ALDOC CTNNA1 EFHC1 DIP2B TRIM15 MMP17 LINC02950 TYW3 NOL8 ENSG00000259699 DHCR7 KYAT1 GMNN KCTD19 SLC29A4 LIN28B ATG12 MCCC1 ANTKMT ZNF410 ARSG SHLD2 ZBTB49 CD274 STUM
SPEF1 RPL19 LMF2 PKP4 RAPGEF1 MBTPS1 DHX34 SRPK2 PRKCQ-AS1 IKBKB PGAP4 AP3B2 GLDC FAM21EP LRWD1 DUSP9 ARPC5 SAT1 BBS1 ZBTB38 MDP1 SCML2 TXNL1 GSR IFNAR1
PRPF39 REXO5 MIR4421 EDEM1 ABCA1 EZR MST1 ZNF433-AS1 CASTOR1 SLC9B2 CWF19L1 MTARC1 CCL15 ENSG00000264920 TPM3P9 SLC25A1 RMND5A SIX5 KIAA1586 ENSG00000271099 RNU6-745P KRT15 NKIRAS1 MICA SNRPB2
UBE2G2 CEP126 LMTK3 NKAP AC020656.2 ARHGAP1 RNU5E-4P CDK11A DNTTIP2 SORL1 AC079414.3 PHF12 COX7B ENSG00000230515 HMGCR FADS2 RAB40C PABIR3 FOXN3 ZNF675 AC025437.4 PAQR3 ZNF433 PICALM ATP5PB
RAPGEF5 KCTD14 ENSG00000270344 SLC51B SEC23A-AS1 PDCD4 MCM9 ATP6V0D1 THADA NXN NCAPH2 MFSD11 MBTPS2 GNA11 ENSG00000185168 PFKFB1 CCDC7 ENSG00000250299 EEF2 ZNF589 HIVEP1 DAB2IP HECTD1 ZC3HC1 CDYL
ENSG00000214646 LINC01260 ENSG00000268400 ZFP69 AC015936.2 ENSG00000229666 CIMAP3 GLIS2-AS1 RPRD1A MPP2 CARD8-AS1 PIP5K1A KIFBP PLIN2 KIF23-AS1 TSPAN4 TSFM CCNT2 PSMD6 CUX1 INTS13 ISLR2 SNRPB PDGFRB PTBP2
CPSF3 DISP2 RHOB POLG2 AC008543.5 NEIL1 TXNRD1 FAM47E-STBD1 BOD1L1 MPG CDC23 AKR1B10 NUP155 MRPL55 RPL36A ABLIM2 PGGT1B SERPINB6 CCDC34 ZNF25-DT TRIM36 RNF4 RHBDF1 NUTM2B-AS1 CCDC40
PPL GREB1 ENSG00000264488 ZNF227 TMPRSS3 PHF23 TPPP3 ESRP1 YAF2 EXTL2 C8orf44 EVA1A SRPRA TFB2M CHKA LOC124906194 RBM33-DT XPC JPT1 RNF103-CHMP3 ENSG00000280177 NDRG2 CHEK2 AL353747.2 FKBP3
PBDC1 RASAL2-AS1 PIGM PCSK1 ARG2 DHX29 ENO1-AS1 ITM2B PAFAH2 ENSG00000272410 EFNA3 G3BP1P1 LPP WDR43 ZMAT2 DOHH ZFAND2B H2AZ1 MED19 LEO1 STX3 RPA1 EXOC1 URI1 Z98752.4
IL17RC ENSG00000271049 ENSG00000228175 PNPLA3 GHRLOS USP46-DT DRG2 UIMC1 VIL1 IFT70A ZNF790 PTPRG GRM1 SLC9A6 HMCES ZNF530 PACRGL PAQR8 GCN1 NUDT13 TYSND1 TCAP GJC2 ARHGEF39 SERPINF1
IQGAP1 LINC02168 NUP160 TRIM47 ZNF778 POLR2J COX10-DT RAG1 ENSG00000226200 RABIF OSBPL7 FBXL9P AFG3L2 MID1IP1 IRF2BPL CAP1 EZH2 ENSG00000258665 SEMA4G PDE4C ZFP1 ENSG00000213888 VPS33A ADAT1 NUP214
PIK3R1 ENSG00000231856 LOC124900256 PLD6 DDX50 PUS3 DVL3 AL513320.1 RAN MAGOHB PPAN-P2RY11 PER1 PDE9A STMP1 RABGGTB DGKI RNU6-8 COL2A1 ENSG00000197912 UPF3A CCL3-AS1 C8orf82 CCDC175 MMP11 PMF1
SFRP4 PANK4 ZNF341 FGF18 STK32C PRSS48 METTL2A ZMYND19 SGSH SCG5 ENSG00000280331 PGBD1 MED24 DCBLD2 ENSG00000271284 MRPL45 THAP8 ANKRD11 MYH9 AL132857.1 CERS6 MRPS35 OVGP1 RAD9A AC008738.6
PRKAR1B ENSG00000259059 ERV3-1 AC129492.2 JMJD6 NME2 TMEM198 RPL26L1-AS1 WDPCP NOC3L ENSG00000256159 FASTK RN7SKP197 SCLT1 GNPDA2 CNGA1 ZNF346 H2AC11 KIF12 SNRPF-DT AFTPH ENSG00000254233 MAPK1IP1L ENSG00000203546 PON1
NUCKS1 SEC23B NDUFB7 CXXC4 LINC01750 KDM1B NCEH1 RPL23A MLLT6 SYNGAP1 SMG7 ZNF14 SYN1 ABHD18 PCGF1 CAPN1 ALG1 CASP8 RAD21-AS1 GIT2 ZNF436 IMPDH1 LOC124900399 RAB3GAP2 CENPP
UBC CCNL1 ZCCHC4 PSMD1 SKIC2 CLDN14 DRG1 FAM216A MIR7153 NDUFS4 ENSG00000253852 ENSG00000273137 ZBTB10 TNFRSF21 SEMA4C LINC01775 PALMD FOXP4-AS1 TMEM179B LRP10 RNU6-1154P INVS LRRC23 FOCAD-AS1 Metazoa_SRP
MTNAP1 MESD USP14 ADSS1 SYNJ1 OSBP NUP93 RAB32 DLG5 NDUFAF3 SMAD6 DCAF1 ENSG00000245468 STOML2 PYROXD1 ENSG00000254854 TOMM5 C1GALT1 SIPA1L3 LINC01635 AC083900.1 MOSMO NFATC4 AC114401.1 LINC01767
GRSF1 NMT2 SYP RBM42 DHPS NKAPP1 ADAM10 AC005920.4 MIR3661 Z82244.2 FEN1 MED4 LINC02614 DEPDC7 LINC01970 ENSG00000223508 BCAR1 POLDIP3 APOBEC3B GPS1 RNF139 NRXN1 PRDM16 CSNK1E SPCS3-AS1
ENSG00000273299 CCM2 HGH1 AP000936.1 TEP1 ARFGAP1 AC008897.2 WDR5B-DT CEP131 ANO10 Z93241.1 NRIP3-DT CLUH EDEM2 SLC38A7 XPO5 DCAF6 TMC6 AL033528.2 CDHR3 ACADL ZNF225-AS1 RNU6-841P FBXO7 UNG
RNU6-1276P UBE2L6 TIMM29 PGM2L1 ENSG00000111671 SCG2 ELN-AS1 OSER1-DT FRG1CP SETD6 RASAL2 MAGI2-AS3 TMEM214 AC010761.5 DHX58 ZNF236 SRGAP1 ENSG00000245958 RNASEH1 RGP1 ENSG00000255254 SMIM2-AS1 ARSA ENSG00000186184 DCAF5
DNER CD300LG ZNF786 SLC25A6 MEIOB RABAC1 ACSS2 PDCD2L PRSS23 ENSG00000269921 KRCC1 GLUL HSD17B2 ENSG00000258101 HDAC1 TSR3 LOC101928450 ENSG00000269476 SVIP ENSG00000277142 AC027644.3 AGBL5-AS1 F10 CREBL2 YIF1A
DSTN PLXNB1 ENSG00000260000 TMED7 ENSG00000116957 TRMT6 CCNJ LINC00881 HSCB KCNB1 TERF2 BDH2 FAM162A UBN1 BUD23 ENSG00000229299 NELFA FAM111A-DT AC012485.1 AC010205.1 OXSM ACE2 ENSG00000144455 TMEM167A ZNF250
RBM12B-DT RFC4 LPIN1 RASL11B SKP1 KCNE3 LOC124905134 ERRFI1 RNVU1-15 RPL23AP82 SPRY2 ENSG00000267173 GUK1 CDIPT SNHG5 SNX19 S100A1 ZZEF1 TMA7 ZNF282 ADAT3 TRMT5 TADA3 HDGFL2 TSPAN7
ENSG00000247844 PPEF1 DDX19A-DT TENT5B SOCS3 SCN4B FMC1-LUC7L2 LSM12 FERRY3 IGDCC3 NAA25 STAT4-AS1 GSDMB TSPAN14 VMA12 GNA14-AS1 CHMP6 RAB11FIP1 SETD4 TRPM6 GLB1L UQCR11 TMEM79 ABHD2 CRYGC
RNVU1-2 ENSG00000229922 CDCA2 LINC00685 SUMO1 NDST2 KIF5B TMED5 AL390719.2 NQO1-AS1 AC012615.4 MIGA1 BCDIN3D-AS1 IDH3G HPDL AC069287.2 PPP2CA IFT52 C8B CHST15 VTN RAB1A TEX14 ZCCHC10 CHD3
FBXO15 HPCAL1 KPNA6 RLF AP1B1 ZNF3 RMP64 ENSG00000253618 ZBED4 TMEM179 CYP1B1 CNP NDUFS1 SPON2 AP001107.5 RARA ATRAID RRAGC ZNF706 AC084018.1 DDX19A RAB24 AC100835.1 SIAH1 BCR
CNPPD1 ENSG00000238221 PDE6B TBC1D2 INPP5D PDXDC2P AC022098.2 C2orf92 RASSF6 ENSG00000268870 YRDC MIR3613 LITAF FIRRE AC008592.2 PIGH TXNDC9 ENSG00000248161 MGAT4A UROC1 ENSG00000264772 ZFTRAF1 ATP6V0E2-AS1 STX8 MIR6771
MELTF RFPL2 CCDC163 NDFIP1 BSCL2 MIR34AHG LINC00929 FGFR3P6 SLC25A23 ENSG00000259522 SOX9-AS1 RDH12 TBC1D2B IFT20 PPHLN1 SP100 NUP37 Y_RNA MYOM3 DNAJC1 ENSG00000225640 ENSG00000186369 NABP1 MCF2L FAHD1
C5orf47 MIR7-3 CSTF3 RNFT1 PPM1H SLC39A9 EEF1B2 RBBP5 KIFC2 AL353622.2 ENSG00000238045 SARDH YPEL2 ATP8B1 AC132872.3 PLLP RPS20 TMEM209 RBM4B PLA2G6 CORO1A ATP2C1 ARMCX5-GPRASP2 SIGLEC16 RTCA
WDR93 ATAD1 PSMB8 MID2 CHST12 ZC3H12A ZNF10 USP19 AC016526.4 DDX39B-AS1 AL133343.1 ENSG00000244619 ATAD3A ENSG00000267022 STX16 RAP2C MATN1-AS1 HSPBP1 MATR3 PGAP1 TMC4 MRGBP ZNF837 SLC39A3 HISLA
ZNF593 POLR3H KDSR-DT NUP98 RN7SL736P FADS1 MAP3K3 SF3B5 RNVU1-14 SERPINF2 NDRG1 CEP70 ALG10B MTHFD1L HSPA1A BATF2 SCGN PIAS3 DBNDD2 ITGB1 CTNNB1 CCND3 DYNLT2B PSME2P3 FBXO11
CTSK GRB7 COSMOC ANKRD55 ID1 IFT46 ENSG00000258404 SLC8B1 HPS6 TMEM220 E2F4 UTP11 RABGGTA UBLCP1 LTAP1 RAD23A LOC101926907 RASD1 ENSG00000203441 SCYL1 MIR584 PDPR2P TGM4 TEX261 UGGT2
C6orf89 PTDSS2 TNPO1 NRAS TOP2A LINC01547 ENSG00000272277 HNRNPH3 ZNF283 INTS6 DUSP7 ELP6 GPAA1 DIS3 ENSG00000260249 USO1 CCDC92 TRIM17 CLDN23 RNF39 MIR549A UCHL3 CLDN1 ENSG00000232546 POM121
RREB1 NTHL1 RPL14 SSU72 FANCA SP4 ASTL POLE2 ENSG00000232912 RBM33 NIPSNAP2 DNAJC24 DARS1-AS1 PCNX3 AL138762.1 SMIM30 RPS9 PHLDA1 STK10 CSTF2T MPRIP CCDC88B GRAMD1A FSD1 FRMD3
CYB5R4 ENSG00000263307 ARIH1 MAFA ARHGAP17 AHSA1 ITPR1 TRABD2B SART3 TYW1B LSM11 MED26 NRAV SLC35A1 CAMK2G FGF11 GVQW3 FAM131A S100A10 ENSG00000239969 ZNF564 TBCB CD74 AARS2 MTG1
ENSG00000279930 FOXO1 PRKN SCAMP1 ZNF740 SLX9 SEC61G AACS TNFRSF10C STEEP1 FAM186A GID8 FHL3 TUBGCP2 VSTM2A RNU6-813P URM1 HSPE1-MOB4 ENSG00000268230 TMED2 HNRNPK POLE4 GPR108 NENF ATF6
CEP112 RGS3 NDUFA12 ADAP2 KCTD7 LIN7B STARD7 AL450468.2 RHBDD1 AC004233.2 AC003102.1 MSX1 TRIM16 SNORD3J RNA5SP60 LINC01276 SNORA17A OSBPL11 ENSG00000258285 SRP9 PROSER2-AS1 CKLF AC091564.2 EIF4ENIF1 MRPL49
SPAG5 ZNF813 ENSG00000242198 ADGRG3 C16orf95-DT ENSG00000258474 NELFB DHRS7B GMPPA SYN3 ACOT2 KCND1 METTL23 MED8 COG4 TTBK2 RPL21P21 PLA2G4C TPM3 JAG1 AP001781.1 MRPL53 RESP18 PI4KB RPF2
PSORS1C1 AK2 NR6A1 TCF3 MBIP AC087289.2 SPAG8 GPT SNX8 PDK2 WDR72 TXN GEN1 OXNAD1 DEPDC4 DRD3 AC114488.3 HPS5 NUDT8 TM4SF1 EXOC7 RPL21P20 LCA5L SNORD54 SRRM3
CHRM1-AS1 H4C8 PIGL RNF43 WARS1 WDR12 DENR DCDC1 LOH12CR2 NSG2 MYL12-AS1 MRPS24 APP AC090791.1 AZIN2 LOC101927687 TPK1 ENSG00000256594 CCDC43 MFN2 TCF12 UBR7 CCDC138 RASSF5 EXOSC8
PPFIBP1 YIPF7 TFE3 ZNF816-ZNF321P GJC3 ALG9 ATF3 ITPA SLC25A42 CDC42SE1 STN1 LINC03100 SRD5A3-AS1 AURKAIP1 ZBTB41 YLPM1 CIDECP1 MRPL58 LCAT RN7SL525P FBF1 NORAD RNA5SP477 ACTR2 ZNF691
ABHD14A AC005696.1 ERLEC1 NPLOC4 AC090527.3 RNVU1-26 MED28 NDUFC1 DPY19L1 SAE1 ALG8 IPO9-AS1 WASHC2C NOMO1 EEF1A1P45 PTCD1 TMCO1 IFTAP XPO6 BARD1 PSMD3 SORD2P IQANK1 PHF7 SCAMP5
LOC105371789 ZNF205 ENSG00000267446 DDX47 MTFR1L SNORD84 ENSG00000247324 FCHO1 HEATR5A MMACHC ENSG00000229766 GNAQ SLC1A5 ZC3H11A SIPA1L1 CXCL12 PRKACA CRYGS CLSTN1 DQX1 ZNF747 TIGD2 PRKCI XRN2 LRCH4
MIR4695 ATR BUD31 MIRLET7IHG ADPGK BRD10 LSM14B NPDC1 SRA1 GTF2H3 ENSG00000261423 EP400P1 RPS12 CDC6 AC243547.2 AL513165.1 GNB4 NCLN IDH1 ENSG00000158169 ANKRD12 TRIM59 ZNF71 TRIO CES3
VARS2 FBXO43 AMER3 ZNF552 FTSJ3 PTEN ERI2 AC015813.1 MND1 AZGP1 MVK TGDS ZNF28 HMSD SPATA7 POLR2D CDKN1B H4C5 RNA5SP221 MRPL11 ARID3A ENSG00000276386 ENSG00000174840 XPNPEP3 FGF8
SLC9A5 PDK1 ENSG00000278965 PSMA2 HACE1 ATF7-NPFF RNU6-189P ENSG00000180071 AC013565.3 MTDH SPRTN AC069213.1 RAB21 CAPZA1 AC012676.3 PLCD3 NMT1 ZKSCAN1 TMCO6 WDR45B PRPF40A CPT2 CEACAM1 TNFAIP1 EFNA1
SLC51A ENSG00000233246 PPT2 IRF2 ENSG00000253234 SNRPF MEIS2 NFKBIA ZSCAN29 LAMP1 NOTUM ENSG00000228816 NXT1 ADAMTS6 LRRC27 LYL1 TTR TOP3A CACNA1D C21orf58 ENSG00000227946 ZNF839 NRG1 ENSG00000235021 EIF2AK4
UBE2D3 ATPAF1 STYX MTO1 ENSG00000275559 CCDC15 DCUN1D4 APOBEC3C UBN2 ATG9A DCAF16 TGFBR2 PELP1-DT GNPNAT1 POFUT1 PPP1R13B-DT TESK1 RFX1 TRIB1 SP5 ARL6 MYO1B CHERP LOC105371430 TFIP11
FRMD4B AL139383.1 TFPI SERTAD2 EXOC5 NAALADL1 DRC4 BTBD19 ENSG00000261029 RAB10 ENSG00000178882 KBTBD6-DT AL136141.1 ENSG00000267986 SPRYD3 BRCA1 STIL SHC2 KIF6 POU2F3 ENSG00000258311 ZNF394 RAB11A CSRNP1 DDX41
ST3GAL1 SERINC4 VPS72 RILP RNVU1-28 MORF4L2 ZNF780A SEZ6 SAT1-DT PRSS27 ENO3 CUEDC1 ENSG00000264093 STRADA CHD4 GRHPR ENSG00000204872 BLOC1S3 CENPX PIK3R4 SGMS1 VPS54 LINC01271 AMBRA1 ENSG00000235586
CYP2E1 INTS10 ENSG00000272916 ZNF875 EOLA2-DT LASP1 EIF3K ARMCX5 HOGA1 MRPL1 FZD4 STAT1 MOGAT2 ZSCAN10 ATG16L1 NUP50-DT GPRC5B Z93930.3 LOC124904695 KIF2A GANAB ZNF774 ENSG00000258633 DTL CHURC1-FNTB
TCF25 CLK3 SGSM3 ENSG00000270347 CDC42EP4 SNHG10 PPCS MIR4453HG ENSG00000257512 LRSAM1 ENSG00000253172 ALAD ZNF737 ADGRA3 ZNF443 COG2 TSLIG3C SLC13A5 MEGF10 TLR3 RWDD3-DT MIR6728 WASHC5 SERINC3 KPNB1-DT
PCDHGB1 TMEM60 CFDP1 LGMN ENSG00000231113 ZNF598 BCL2L12 SNORA63B CATSPERG INPP5B RNU2-2 RAB33B-AS1 STAU2 NUDT4 ECPAS POU6F2-AS1 AP001062.2 MARCHF4 LYPLA1 DNAJC11 MAP4K4 TTPAL ZBTB3 ZNF429 FAXDC2
FLT3LG ERLIN2 RASIP1 HIC1 PTDSS1 ENSG00000249472 SGO1 MEP1A COQ6 HCG25 ENSG00000273654 TPM1 RNU6-863P BPNT1 TRIP12 ENSG00000258655 SDHAP1 SETMAR PIK3CD FAM184A MRPL46 NSUN5 ZNF487 AGO1 PUS10
ZNF398 VCPIP1 OTUD6B HOXA5 AC025048.1 ITGA6 XPR1 RAET1K ARPP19 FAM174C TEF ING2 LCDR FGD5-AS1 PPP6R1 ENSG00000266501 ENSG00000272172 LINC03034 TEX9 LINC01876 SNRNP27 NDUFAF8 KIAA1671 AF213884.3 SH3GL1
IRS1 PLSCR4 CBX2 TMEM50A NUB1 NSUN6 HNRNPF TNFRSF10B POGK ATPAF2 ENSG00000268858 ALDH3A1 SFT2D3 EPC1 TMEM82 RCL1 ZNF271P RBMXL1 YY1AP1 EVA1B SEPTIN8 FBXL15 ZFYVE26 ENSG00000273062 FAM237A
PLOD2 TADA2A ZNF709 RNU5F-1 ENSG00000274430 KICS2 LMF1 SCLY CCDC91 BRAF ENSG00000241990 ANXA4 PLIN5 CNIH4 ZC3H10 CH25H RBM19 CHRAC1 JAK2 ACOX1 AKAP17A GET4 RAB18 ENSG00000258457 RPUSD2
ZNF436-AS1 ENSG00000267140 CTSA PTPN12 TP53INP2 MRPL22 ASCC2 TMEM198B ETV6 SNORD71 KIF4A ENSG00000272734 CFAP61 SDHB ZNFX1 VRTN SLC25A30 ENSG00000260778 ACKR2 VAT1 ATP8B1-AS1 VWCE AC093523.1 MFAP3 PIGP
DCTN1 HARS2 RTTN RRS1 KANSL1-AS1 GUSBP1 NUDT5 MIR3659 SMIM14-DT TMEM65 B3GALT6 SERPINA5 SNORD51 MIB1 ZNF852 RPIA TBC1D13 ENSG00000267282 CYB5D2 MBTD1 AL356441.1 SLCO2B1 QTRT2 ANKRD20A3P PCYT2
